Transcription factor: ZNF649 (zinc finger protein 649)
Species: Homo sapiens
Database: ChEA3 tissue library, skin
Content: genes co-expressed with the factor in samples of this tissue

Co-expressed genes (300):
SINHCAF, APELA, RASL11B, JARID2, HESX1, STRBP, PPM1B, STK26, TUNAR, ZFP42, USP44, CXADR, TAFA4, CNTNAP2, ZNF678, WNK3, NAP1L2, MBTD1, PROKR1, KLKB1, CYYR1, ZNF525, POLR3G, SALL4, CRIP3,
TDRP, NAP1L3, LIN28B, GET1P1, VRTN, KDM2B, TNNI3, SEPHS1, OTX2, AK4, FAM184A, P2RY1, DPPA4, CRYGEP, CRIPTO, PTMA, LIN28A, RNF38, RIT2, NMRK2, GABRB3, KBTBD8, LSM14A, HOMER1, ABHD12B,
CENPVL1, RP11-141O19.1, TERF1, TRIM71, HEY2, LARP7, CECR2, CAMKV, JADE3, BNIP3P9, KCTD8, LRRC8B, ZIC3, L1TD1, CTTNBP2, UNC5D, KNDC1, RP5-1155K23.4, PDYN, ADNP2, E2F5, AF165138.7, SP4, JADE1, ZBTB39,
ADCY2, GCA, ZNF204P, H3-3A, GLB1L3, ZSCAN10, CD2AP, RABGAP1L, PANK1, ZNF711, RAB17, PAIP2B, CALCR, PARG, PAWR, CALB1, NR6A1, DNMT3B, ACVR2B, PIM2, SYT6, RIMKLB, ZNF107, MED12L, CNMD,
JAKMIP2, ANOS1, ZNF138, ABHD17B, CCDC92B, TMEM132B, YBX2, FGFR2, ADD2, PSIP1, NANOG, CLCN4, RP11-640N20.6, GPR160, RAB3IP, ANKRD46, ZNF462, SNRPN, KDM6A, BRWD3, KIF21A, BEND4, VASH2, GRID2, SMARCAD1,
RIMS4, SYT4, VANGL2, PDZD4, CCNJ, PRDM14, UBE2E2, TBX22, MT1H, PIPOX, UGT3A2, CDX4, AUTS2, RCOR2, HTR2C, MIER3, RP1-302G2.5, AIF1L, FNBP1L, ATF7IP, SLC19A2, ZNF418, HLA-DPB2, ITLN2, HMGN3,
SCN4A, DAZL, GDF3, KIF1A, TRIM24, RFX3, KCNG3, ADAMTS20, PROM1, GPR27, GRIP1, CHD7, ARID3B, RP11-554D14.2, CHSY1, RMND5A, PUS7, DPEP3, C13orf42, NEBL, ZIC2, GCNT2, GRK3, ANKRD18CP, IL17RD,
AXIN2, CTDSPL2, NSUN7, LRRN1, SIAH1, SLC7A3, HIPK1, UBE4B, RAB3C, PHC1, FAM135A, FZD5, GTF2IP1, SMARCA5, SEMA6A, FREM2, GDPD2, JPH4, ZNF738, PHC1P1, YTHDC1, RP11-886H22.1, ZIC5, N4BP3, ZNF253,
TEX15, DCAF17, TAF4B, ZNF626, DCP2, UCMA, MAT2B, KIAA1958, GPR63, CHST4, RP11-478C6.6, TEK, ECRG4, NPY5R, ZDHHC19, BTC, COIL, CLDN6, AASS, IQGAP2, GALNT17, MEX3C, PPP4R3A, CD200, GAL3ST3,
GJA1, RPL22, PRM1, KLHL23, PABPC1L2B, FIGN, MYB, ZNF730, SYN3, SPATA16, ZNF273, PHF21B, ADSS2, RP11-255H23.2, LL0XNC01-16G2.1, KLHL7, HOOK1, TET1, CACNG5, ZFAND6, GPBP1L1, JPH3, RPS20, MSX2P1, FZD3,
MATR3, ERBB4, PODXL, MSH2, CGNL1, SALL2, NFE2L3, FOXO1, TMEM196, N4BP2, ZNF92, OARD1, TRIM36, YTHDF2, UGP2, PPP2R1B, CTD-2561J22.2, KIF5C, CD24, FAM169A, RNF2P1, RP11-240B13.2, GID8, KLHDC7A, REEP1,
ZNF681, GLDC, MLF1, PPP2R2B, RHOXF2, NNAT, RPL39L, TRIT1, FEM1B, KDM5B, RAB11FIP4, ZNF850, SRSF2, IMPACT, C2orf69, SCG3, KIAA1143, AADACL2, TTC9, PELI1, DLG2, MKRN1, LRIG2, SUDS3, GULP1
